MP_ABNORMAL_SYMPHYSIS_MORPHOLOGY
Mus musculus, MSigDB 2026.2.Mm, Mammalian Phenotype Ontology

any structural anomaly of any cartilaginous joint in which the articulating bones or cartilages are connected by fibrocartilage; a symphysis is a slightly movable joint (amphiarthrosis)

Exact source: MP:0030877

Members (69):
Acan, Aldh1a2, Ank, Bmal1, Bmp5, Bmp7, Bmper, Chrd, Cilk1, Clec3b, Col2a1, Dlx5, Dlx6, Dsg3, Enpp1, Etl4, Eya1, Fbln1, Fgf9, Fgfr3, Fgfrl1, Flnb, Foxc1, Glg1, Gli2,
Gli3, Glrb, Gsc, Hes7, Hoxa3, Hoxa5, Hspg2, Ky, Lasp1, Mecom, Mesp2, Ncdn, Nell1, Nfix, Nkx3-2, Norad, Npr3, Pax1, Pax9, Pkd1, Qrfpr, Rai1, Rara, Rarg, Rln1,
Ror2, Rpl10a, Rspo2, Rxra, Sall3, Satb2, Slc29a1, Sox2, Sox9, T, Tbx1, Tbx18, Tbx6, Traf4, Trp63, Tshz1, Twsg1, Zeb1, Zic3
